GO term: hormone biosynthetic process
Species: Mus musculus
Database: Gene Ontology annotations
Description: The chemical reactions and pathways resulting in the formation of any hormone, naturally occurring substances secreted by specialized cells that affects the metabolism or behavior of other cells possessing functional receptors for the hormone.
Identifier: GO:0042446
Synonyms: hormone anabolism; hormone biosynthesis; hormone formation; hormone synthesis
Parent terms: is a biosynthetic process; is a hormone metabolic process
Child terms with annotated genes: C21-steroid hormone biosynthetic process (13); androgen biosynthetic process (19); estrogen biosynthetic process (13); mineralocorticoid biosynthetic process (5); cytokinin biosynthetic process (1); melatonin biosynthetic process (2)
Aspect: biological process
Evidence codes: IBA biological aspect of ancestor; IDA direct assay; IEA electronic annotation; IMP mutant phenotype; ISO sequence orthology; ISS sequence or structural similarity

Genes annotated directly (11):
- Mir205hg (Mir205 host gene): involved in, IMP (has input Gh) PMID:30982661
- Prkcd (protein kinase C, delta): involved in, IDA PMID:17185372
- Star (steroidogenic acute regulatory protein): involved in, IEA
- Pdx1 (pancreatic and duodenal homeobox 1): involved in, IEA; ISO
- Prkce (protein kinase C, epsilon): involved in, IDA PMID:17185372
- Fdx1 (ferredoxin 1): involved in, ISS; IEA; ISO
- Chst8 (carbohydrate sulfotransferase 8): involved in, ISS; IEA
- Gnaq (guanine nucleotide binding protein, alpha q polypeptide): involved in, IMP PMID:34864945
- Hfe (homeostatic iron regulator): acts upstream of or within, IMP (occurs in liver) PMID:15914561
- Pcsk1 (proprotein convertase subtilisin/kexin type 1): involved in, IEA; ISO
- Cyp17a1 (cytochrome P450, family 17, subfamily a, polypeptide 1): involved in, ISS; IBA; IEA; ISO

Further genes annotated to more specific terms (40):
- Hsd17b12 (hydroxysteroid (17-beta) dehydrogenase 12)
- Scp2 (sterol carrier protein 2, liver)
- Hsd3b6 (hydroxy-delta-5-steroid dehydrogenase, 3 beta- and steroid delta-isomerase 6)
- Gm2044 (predicted gene 2044)
- Hsd17b6 (hydroxysteroid (17-beta) dehydrogenase 6)
- Bmpr1b (bone morphogenetic protein receptor, type 1B)
- Akr1c6 (aldo-keto reductase family 1, member C6)
- Hsd3b2 (hydroxy-delta-5-steroid dehydrogenase, 3 beta- and steroid delta-isomerase 2)
- Hsd17b1 (hydroxysteroid (17-beta) dehydrogenase 1)
- Cacna1h (calcium channel, voltage-dependent, T type, alpha 1H subunit)
- Rdh8 (retinol dehydrogenase 8)
- Rdh19 (retinol dehydrogenase 19)
- Hsdl1 (hydroxysteroid dehydrogenase like 1)
- Cyp19a1 (cytochrome P450, family 19, subfamily a, polypeptide 1)
- Cyp11b2 (cytochrome P450, family 11, subfamily b, polypeptide 2)
- Cyp21a1 (cytochrome P450, family 21, subfamily a, polypeptide 1)
- Hsd17b7 (hydroxysteroid (17-beta) dehydrogenase 7)
- Med1 (mediator complex subunit 1)
- Srd5a1 (steroid 5 alpha-reductase 1)
- Rdh16f2 (RDH16 family member 2)
- Hsd17b8 (hydroxysteroid 17-beta dehydrogenase 8)
- Dhrs11 (dehydrogenase/reductase 11)
- Stard3 (StAR related lipid transfer domain containing 3)
- Hsd3b3 (hydroxy-delta-5-steroid dehydrogenase, 3 beta- and steroid delta-isomerase 3)
- Hsd17b3 (hydroxysteroid (17-beta) dehydrogenase 3)
- Psg18 (pregnancy specific beta-1-glycoprotein 18)
- Rdh9 (retinol dehydrogenase 9)
- Akr1c14 (aldo-keto reductase family 1, member C14)
- Aanat (arylalkylamine N-acetyltransferase)
- Rdh1 (retinol dehydrogenase 1 (all trans))
- Cyp11b1 (cytochrome P450, family 11, subfamily b, polypeptide 1)
- Srd5a2 (steroid 5 alpha-reductase 2)
- Cyp11a1 (cytochrome P450, family 11, subfamily a, polypeptide 1)
- Hsd3b1 (hydroxy-delta-5-steroid dehydrogenase, 3 beta- and steroid delta-isomerase 1)
- Tspo (translocator protein)
- Cyp27a1 (cytochrome P450, family 27, subfamily a, polypeptide 1)
- Rdh16 (retinol dehydrogenase 16)
- Scarb1 (scavenger receptor class B, member 1)
- Asmt (acetylserotonin O-methyltransferase)
- Hsd17b2 (hydroxysteroid (17-beta) dehydrogenase 2)
